Organism: Homo sapiens
Source: Harmonizome dataset DrugBank Drug Targets
Set type: drug
Association: protein-drug associations by manual literature curation
Measurement: association by literature curation

Genes (11):
- C1QA (complement C1q A chain)
- C1QB (complement C1q B chain)
- C1QC (complement C1q C chain)
- C1R (complement C1r)
- FCGR1A (Fc gamma receptor Ia)
- FCGR2A (Fc gamma receptor IIa)
- FCGR2B (Fc gamma receptor IIb)
- FCGR2C (Fc gamma receptor IIc (gene/pseudogene))
- FCGR3A (Fc gamma receptor IIIa)
- FCGR3B (Fc gamma receptor IIIb)
- ITGAL (integrin subunit alpha L)

Gene set: Efalizumab
Link: http://www.drugbank.ca/drugs/DB00095
